GO0010224 response to uv b
Mus musculus, miEAA, miRWalk GO mature

microRNAs (22):
- mmu-let-7b-5p
- mmu-miR-124-3p
- mmu-miR-15a-5p
- mmu-miR-16-5p
- mmu-miR-17-5p
- mmu-miR-181a-1-3p
- mmu-miR-181a-5p
- mmu-miR-195a-5p
- mmu-miR-19b-3p
- mmu-miR-210-3p
- mmu-miR-223-3p
- mmu-miR-26a-5p
- mmu-miR-30e-5p
- mmu-miR-324-3p
- mmu-miR-340-5p
- mmu-miR-34a-5p
- mmu-miR-34c-5p
- mmu-miR-425-5p
- mmu-miR-449a-5p
- mmu-miR-497a-5p
- mmu-miR-503-5p
- mmu-miR-9-5p
